response to other organism
Mus musculus, miEAA, miRPathDB GO Biological process mature

microRNAs (7):
mmu-miR-27a-5p, mmu-miR-3078-5p, mmu-miR-133b-3p, mmu-miR-369-5p, mmu-miR-135a-5p, mmu-miR-378a-3p, mmu-miR-135b-5p
